Stiff knee
Homo sapiens, Human Phenotype Ontology gene annotations

A sensation of tightness in the knee joint when attempting to move it, especially after a period of inactivity.

Identifier: HP:0025263
Synonyms: Knee stiffness
Parent terms: is a Joint stiffness

Genes with this phenotype in their diseases (3):
- ALPK3 (alpha kinase 3): cardiomyopathy, familial hypertrophic 27 (OMIM:618052, 1/1)
- GTPBP2 (GTP binding protein 2): Jaberi-Elahi syndrome (OMIM:617988, 1/1)
- TRAPPC2 (trafficking protein particle complex subunit 2): Spondyloepiphyseal dysplasia tarda (ORPHA:93284, occasional)
